Organism: Homo sapiens
Source: Enrichr library Rare Diseases GeneRIF ARCHS4 Predictions
Set type: genes associated with a disease
Resource: https://www.ncbi.nlm.nih.gov/gene/about-generif

Genes (200):
ACSL1, TREM1, TLR1, SIRPB1, EMILIN2, HLA-A, TNFRSF10C, GRN, OGFR, ABTB1, NFKB2, SIRPA, CASP5, ADGRG3, C3AR1, IFI30, ARAP1, STX11, EHD1, IL13RA1, NPL, SIGLEC5, NAMPT, CLEC4E, IFNGR2,
SLC15A3, MX2, FCGR3A, CTSZ, ELF4, KLF13, CD68, LGALS9, MPEG1, IL17RA, TOM1, BCL3, LCP1, FPR1, NBEAL2, WAS, CXCR1, RIN3, CLEC7A, CPPED1, EHBP1L1, FMNL1, TNFRSF14, TYMP, MGAT1,
CCR1, RNF19B, TLR4, SQOR, ISY1-RAB43, PLXNC1, FCGR2C, LAPTM5, HK3, DOK3, TNFAIP2, HLA-B, SLC43A2, ARHGEF2, TLR2, SIGLEC1, ADAM8, RHOG, C5AR1, TMEM127, CYTH4, SPI1, IL10RA, TNFRSF1A, EVI2B,
MYO1F, SIGLEC9, TLR6, GBP2, CD14, MAP3K3, CYP4F3, GPSM3, FCER1G, STK40, ITGAX, NCF4, PLEKHO2, DYSF, LILRB2, LRP10, IGF2R, IL6R, APOBR, SLC11A1, LITAF, TMBIM1, AQP9, SMAP2, N4BP1,
SECTM1, OSCAR, TAP1, CTDSP1, CCR5, STAT6, ITGAM, VNN2, CD300LB, STXBP2, ICAM1, SIRPB2, LILRB3, ADGRE2, TLR8, ELL, ARHGAP27, PRKCD, TYROBP, GNAI2, AOAH, GMIP, LILRA1, RPS6KA1, CEACAM3,
NLRC4, FGR, HLA-E, PTAFR, MCL1, TBXAS1, PLCB2, PPM1M, ALOX5, SBNO2, FPR2, MYO9B, TLN1, TNFRSF1B, AP5B1, CD4, PIK3AP1, UNC93B1, FCGRT, PTPRJ, LRRC25, EFHD2, ADGRE5, P2RY13, VASP,
CHST15, SIGLEC14, TNIP1, GLT1D1, CTSS, RNF149, NCF1C, CSF2RB, LYN, TRIM25, MAN2B1, PSAP, ZC3H12A, OGFRL1, NINJ1, CYTH1, HCLS1, CEBPB, NOD2, MNDA, PIK3R5, TCIRG1, GPR84, MXD1, WIPF1,
AC018755.18, CYBB, MAPKAPK2, RXRA, PLBD1, AMPD3, NFAM1, BCL6, ARHGAP30, ARRB2, NCF1, NCF1B, ZDHHC18, THEMIS2, GLIPR2, PPP1R18, PLAUR, CFP, TGFB1, NADK, PILRA, NCF2, HCK, VSIR, LILRA6

Set: Neisseria meningitidis
